Organism: Homo sapiens
Source: Enrichr library Rare Diseases AutoRIF ARCHS4 Predictions
Set type: genes associated with a disease
Resource: https://amp.pharm.mssm.edu/geneshot/

Genes (200):
AC013461.1, ACO2, ACTN2, ADAM11, ADCY5, ADGRB2, ADGRL1, ADPRHL1, ALPK3, ARHGAP35, ARHGEF25, ASPNAT, ATN1, ATP1A3, ATP2A2, ATXN7L3, BRSK1, BSG, BTBD2, CALM3, CAMK2A, CAMK2B, CAND2, CARM1, CASQ2,
CDC42BPB, CDK18, CH17-472G23.4, CKMT2, CLPTM1, CLUH, CMYA5, COBL, COQ8A, CORO6, CSRP3, CTIF, CTNNA3, DAB2IP, DCTN1, DES, DIRAS1, DLG4, DNAJB2, DNM1, DVL1, DYNLL2, EEF1A2, ESRRA, FABP3,
FBXL16, FBXL19, FBXO40, FHL1, FHOD3, FITM1, GABARAPL1, GALNT17, GDI1, GIT1, GOT1, GPC1, GPD1L, GRIN1, HCN2, HHATL, HRC, HSPB7, HSPB8, INPP5A, IPO13, ITGA7, JPH2, KCNIP2, KCNJ4,
KCNJ9, KIF1A, KIF1C, KLC2, LAMA2, LDB3, LDHD, LMOD2, LMTK3, LYNX1, MAP1A, MAP3K10, MAP4, MAPK8IP1, MAPRE3, MAST2, MB, MEGF8, MFN2, MLIP, MPRIP, MRAS, MTSS2, MYBPC3, MYH7,
MYL3, MYO18A, MYO18B, MYOM1, MYOM2, MYOM3, MYOZ2, MYPN, MYZAP, NACC2, NCDN, NCS1, NDRG2, NDRG4, NEBL, NEURL4, NFE2L1, NMRK2, NPY6RP, NRAP, OBSCN, OGDH, PACSIN1, PACSIN3, PCDHGC5,
PDE4DIP, PDZD4, PERM1, PFKM, PINK1, PIP5K1C, PKD1, PLEKHM2, PLN, POPDC2, PPFIA4, PPP1R12B, PPP3R1, PRKACA, PRKAR1B, PTP4A3, PTPA, RAP1GAP, RBM24, RIMS3, RP5-1187M17.10, RUSC2, SBF1, SCAF1, SCAMP5,
SEPTIN5, SGCG, SHISA4, SLC17A7, SLC25A23, SLC25A4, SLC41A1, SLC4A3, SMYD1, SNTA1, SORBS1, SPEG, SPHKAP, SPTAN1, SPTBN1, SPTBN2, SPTBN4, SREBF2, SRL, STRN4, STYXL2, SVIL, SYNM, SYNPO, SYNPO2L,
TACC2, TAOK2, TCAP, TEF, THRA, TLN2, TNNC1, TNNI3, TNNT2, TOM1L2, TPPP, TRIM54, TSPAN9, TTN, UNC13A, UNC45B, USP13, WDTC1, WNK2, XIRP1, YWHAG, ZBTB47, ZC3H7B, ZER1, ZNF358

Gene set: Long QT syndrome 2
